Disease: Middle East respiratory syndrome
Species: Mus musculus
Database: Alliance of Genome Resources disease annotations
Description: A Coronavirus infectious disease that is characterized by severe respiratory illness, including fever, cough, and shortness of breath and that has material basis in Middle East respiratory syndrome-related coronavirus (MERS-CoV, Betacoronavirus cameli).
Identifier: DOID:0080642
Synonyms: MERS; MERS (Middle East respiratory syndrome)
Parent terms: is a Coronavirus infectious disease
Evidence codes: IEA electronic annotation; TAS traceable author statement

Associated genes (1):
- Dpp4 (dipeptidylpeptidase 4): implicated via orthology, IEA based on DPP4 (Hsa) | implicated, TAS (Dpp4<em1Rba>) PMID:27892925; TAS (Dpp4<em1Rba>) PMID:31339932
